Organism: Homo sapiens
Source: ChEA3 tissue library, other lower GI
Content: genes co-expressed with the factor in samples of this tissue

Co-expressed genes (300):
CD248, VASN, CLIP3, PCOLCE, EHD2, FOXL2, OSR2, SSC5D, GYPC, LY6E, FSCN1, GPC1, ADRA2C, EFEMP2, MARVELD1, THY1, NXN, PDGFRB, HOXD11, MXRA8, GPX8, FKBP10, PLBD2, CD276, LYNX1,
CHPF2, PLPPR2, SHISA4, ISLR, HSPB6, FGD1, SERPINH1, MASP1, RASL11B, MFGE8, CBS, TSPAN5, DPYSL4, RARG, CDH4, ZYX, P3H3, OLFML3, MRC2, BMP1, RASA3, TMEM158, TBL1X, TGFB1, KIF26A,
NUMBL, SPON2, CREB3L2, CPZ, TSKU, DUSP7, COPZ2, EHD3, MFAP2, AXL, POMGNT2, LARP6, SV2A, TCF7L1, SAMD14, PIANP, DLGAP4, FADS2, CTIF, SLC1A5, SLC6A9, NEFM, FBLN5, EPHB6, FZD2,
STXBP1, P3H1, CTSF, GPSM1, TSPAN9, ADRA1D, FXYD5, MGARP, P4HA2, ZNF618, BGN, RAB3IL1, KDELR3, BCORL1, FBXL7, MMP2, FKBP7, FHL2, MAMLD1, PLOD1, LAYN, GLIS1, EVA1B, CD99L2, DBN1,
SERINC4, MAGEH1, SCN1B, IGFBP4, CRABP2, PCDHGA12, MAP1A, S1PR3, TMEM256-PLSCR3, USB1, TMEM119, CTSK, CUX1, BDKRB2, BMERB1, BASP1, SHMT2, CHST2, NAB2, WNT5B, RAMP1, CDC42EP1, RTL8C, RTN2, CAP2,
PDLIM4, TULP3, TIMP2, ECM1, PPM1AP1, PRAF2, ZCCHC24, RCN3, SLC45A1, FHL3, RPS26P15, QPCT, SYNGR1, NACAD, FOXL2NB, SPMAP2L, CNNM1, EMP3, ALDH1L2, SIGMAR1, RAB34, LOXL2, VAX2, CORO2B, ELFN1,
LRRC8A, SLC4A3, MAGED4B, KIF26B, CRTAP, ANTXR1, FAM114A1, PCDHGC3, STMN3, NPC2, GS1-184P14.2, SLC16A2, LITAF, PKIG, PCDHGB7, TGFB1I1, NR2F2, PACS1, PDE4A, PCDHGA7, C1QTNF6, UBE2E2, MRGPRF, SYPL2, PLPP1,
ELK1, CYB5R3, SIX5, DKK3, MRAS, PTK7, FAM43A, STRA6, LDOC1, MXRA7, NALF1, PCDHGA3, PEAR1, SPOCK1, LRPAP1, CALD1, GLIS2, FBLN1, EIF4EBP1, GLMP, CALHM2, PXDN, KCTD17, SH3PXD2B, TSPAN4,
FOXRED2, SHC3, RP11-730A19.9, CDC42EP2, CNRIP1, PPP1R18, NRSN2, B3GNT9, WNT4, MAGED1, C14orf132, RNF182, PXK, HOXD10, COLGALT1, TMEM59L, HCN2, CMTM3, UCN2, NT5DC2, CRISPLD2, HHIPL1, CDK2AP1, SRPX2, PIGT,
TGFBI, IFFO1, RGS10, CPT1C, RP11-100G15.7, FAM167A, HIC1, FADS1, NDN, GJA3, LPAR1, SLC9A5, SRM, GARS1, ULBP2, USP39, SCARF2, EBF4, DCP1B, C1QTNF1, F10, PRRX1, C6orf89, RAB33A, PCBP4,
OSBPL5, RTN4R, CNN2, GLIPR2, MEIS3, CD99, SNAI1, EFHD1, ZNF362, GPNMB, NFATC4, CD83, PHF23, AHDC1, PIP5K1C, MAGOH3P, HOXA10, TAFA5, HTRA1, OAF, CYP2F2P, PCDHGA2, PCDHGA11, MECP2, RNF24,
BRF2, REXO2, IGFBP6, BAG2, AEBP1, SLC22A17, CAVIN3, GAMT, ADAMTS7, TSHZ1, GLI2, ESPNL, CKAP4, PCGF2, NCKAP5L, MAPK7, PLPP7, COL1A1, ZBTB4, AP2A1, CDIP1, CAMK1G, HOXA11, SRRM3, LINC02572

Transcription factor: TWIST2 (twist family bHLH transcription factor 2)
